Organism: Homo sapiens
Source: DisGeNET, all sources
Class: Neoplastic Process

Score 0.3 or more (1):
BCL10

Score 0.1 to 0.3 (7):
- CTNNB1 (catenin beta 1)
- KIT (KIT proto-oncogene, receptor tyrosine kinase)
- FGFR3 (fibroblast growth factor receptor 3)
- POU5F1 (POU class 5 homeobox 1)
- STK11 (serine/threonine kinase 11)
- SETBP1 (SET binding protein 1)
- NANOG (Nanog homeobox)

Score below 0.1, mostly text-mined (163):
POU5F1P3, POU5F1P4, ATN1, SOX2, TP53, IGHV1-12, HSP90B1, TRRAP, KLF4, PLSCR4, AFP, DMRT1, RPE65, BMP2, CDX2, GRN, HDAC1, KRAS, MYC, PSMD10, PTBP1, SLC22A3, UVRAG, TP63, CKAP4,
SRRM2, RBMS3, PNO1, LIN28A, MAK16, DND1, AAVS1, ACAT1, NR0B1, ALPP, ALPG, BIRC5, AQP4, AR, ATM, BAX, BCL2, BRCA1, BRAF, CALD1, CD1A, CD34, CDK1, CDH1, CDKN2A,
CDKN2B, CISH, ABCC2, CSE1L, CSF2RA, DAZL, DHCR24, EGR1, ELF4, ERCC1, ESR1, GPC4, FGF2, FHIT, FOXO3, FMOD, NR5A1, FUT1, GABPA, GATA2, GATA6, GDNF, GFRA1, GSTP1, HIF1A,
MNX1, HMGA1, IL3, JAG2, KRT10, KRT18, LNPEP, EPCAM, MAT1A, MCL1, ME1, MEFV, KITLG, MMP9, MRC1, NFE2L2, NHS, NOTCH1, PGM1, PIN1, PMAIP1, PTEN, RB1, SLC3A2, SLC5A5,
SNAI1, SNRPN, SRY, SSTR2, ZEB1, TCF12, TFAP2C, TGFB1, TIMP1, NKX2-1, XIST, HMGA2, GFI1B, UTF1, CREG1, PROM1, MBD2, PRPF4, NOG, MSC, LHX2, PLAA, MVP, KLF2, KAT5,
NES, HPSE, GADD45G, CBX3, CRIPTOP6, MESD, SIRT1, CBX5, DNMT3L, GMNN, DCDC2, DDX4, ESRP1, MKS1, IMP3, FBXW7, CHD7, REXO1, KLHL1, LSM2, GAS5, PRDM14, FSD1, METTL8, ASXL3,
ITFG1, FSD1L, ATOH8, ZFP42, TIPRL, NANOS3, LBX1-AS1, MIR367, MIR373, CHAC2, MIR375, SYCE1L, PSC

Disease: Teratoma
UMLS: C0039538
